Organism: Homo sapiens
Source: Enrichr library Jensen DISEASES
Set type: genes associated with a disease
Resource: http://diseases.jensenlab.org/

Genes (31):
- CYP24A1 (cytochrome P450 family 24 subfamily A member 1)
- MGAM (maltase-glucoamylase)
- CENPS (centromere protein S)
- XK (X-linked Kx blood group antigen, Kell and VPS13A binding protein)
- EMP1 (epithelial membrane protein 1)
- CASR (calcium sensing receptor)
- SLC12A3 (solute carrier family 12 member 3)
- OCRL (OCRL inositol polyphosphate-5-phosphatase)
- ABCC6 (ATP binding cassette subfamily C member 6)
- MGP (matrix Gla protein)
- SLC20A2 (solute carrier family 20 member 2)
- MORC3 (MORC family CW-type zinc finger 3)
- SLC26A1 (solute carrier family 26 member 1)
- ENPP1 (ectonucleotide pyrophosphatase/phosphodiesterase 1)
- AHSG (alpha 2-HS glycoprotein)
- EXOSC10 (exosome component 10)
- FGF23 (fibroblast growth factor 23)
- AGXT (alanine--glyoxylate aminotransferase)
- PTH (parathyroid hormone)
- SPP1 (secreted phosphoprotein 1)
- PHEX (phosphate regulating endopeptidase X-linked)
- KCNJ1 (potassium inwardly rectifying channel subfamily J member 1)
- GALNT3 (polypeptide N-acetylgalactosaminyltransferase 3)
- CENPB (centromere protein B)
- KL (klotho)
- ATP6V0A4 (ATPase H+ transporting V0 subunit a4)
- ALPL (alkaline phosphatase, biomineralization associated)
- SLC12A1 (solute carrier family 12 member 1)
- SLC34A1 (solute carrier family 34 member 1)
- CALCA (calcitonin related polypeptide alpha)
- CLCN5 (Cl-/H+ antiporter 5)

Gene set: Calcinosis
